# congenital muscular dystrophy with rapid progression

Organism: Caenorhabditis elegans
Source: Alliance of Genome Resources disease annotations
Evidence codes: IEA electronic annotation

A congenital muscular dystrophy characterized by hypotonia and poor feeding apparent in infancy, delayed motor development with poor head control and inability to sit or walk, progressive weakness and lethargy, and respiratory insufficiency that has material basis in homozygous or compound heterozygous mutation in the BET1 gene on chromosome 7q21.

Associated genes (1):
- nbet-1 (BET1 homolog): implicated via orthology, IEA based on BET1 (Hsa)

Identifier: DOID:0061202
Synonyms: MDRP
Parent terms: is a congenital muscular dystrophy; is a autosomal recessive disease
